GO term: calcium-dependent cell-cell adhesion
Species: Sus scrofa
Database: Gene Ontology annotations
Description: The attachment of one cell to another cell via adhesion molecules that require the presence of calcium for the interaction.
Identifier: GO:0016339
Parent terms: is a cell-cell adhesion
Aspect: biological process
Evidence codes: IBA biological aspect of ancestor; IEA electronic annotation

Genes annotated directly (4):
- SELP (selectin P): involved in, IEA
- SELL (selectin L): involved in, IEA
- CDH13 (cadherin 13): involved in, IBA; IEA
- NLGN1 (neuroligin 1): involved in, IEA

Genes annotated directly: involved in, IBA (18):
- CDH10 (cadherin 10)
- CDH11 (cadherin 11)
- CDH12 (cadherin 12)
- CDH15 (cadherin 15)
- CDH17 (cadherin 17)
- CDH18 (cadherin 18)
- CDH19 (cadherin 19)
- CDH2 (cadherin 2)
- CDH20 (cadherin 20)
- CDH22 (cadherin 22)
- CDH24 (cadherin 24)
- CDH3 (cadherin 3)
- CDH4 (cadherin 4)
- CDH5 (cadherin 5)
- CDH6 (cadherin 6)
- CDH7 (cadherin 7)
- CDH9 (cadherin 9)
- PCDH12 (protocadherin 12)
